# ZBTB39 (zinc finger and BTB domain containing 39)

Organism: Homo sapiens
Source: ChEA3 tissue library, liver
Content: genes co-expressed with the factor in samples of this tissue

Co-expressed genes (300):
KDM3B, BCLAF1, RANBP2, PBRM1, HEATR1, PIKFYVE, RBM12, UTP20, ZBTB24, SETD2, XPO4, MAP3K4, REST, TOP2B, PDS5A, WAPL, MED23, CAND1, AQR, ZZZ3, CKAP5, SMCR8, RIF1, SMARCAD1, CNOT1,
CHD8, ALMS1, MGA, CEP97, APC, UBE2CP1, SLC30A6, SCML2, SCAF8, MDN1, NAA25, USP45, TSSK4, CCNT1, ADNP2, TAS2R3, BIRC6, MSH6, NUP153, MPHOSPH9, INO80, FBXO30, RAB3GAP2, ASCC3, AREL1,
CRYZP1, TPR, TRIP12, SF3B3, ANAPC1, LARS2, USP24, ZNF175, RP11-598P20.3, SUPT16H, WDR7, ZNF197, SMARCC1, CPSF2, ATXN1L, CTD-2010I16.1, ICE2, URB2, TMED8, ZNF398, ZSCAN25, GTF3C3, NSD1, UBR1, CLTC,
HBS1L, NUP205, ZFR, MFAP3, FAN1, WDHD1, NAA15, WNK3, INTS2, ALS2, G3BP1, ZNF594, RLIM, MYH10, ATP6V0A2, NUDT4B, NUDT4P2, ANKRD17, DHX9, SMCHD1, AFF1, MIB1, POLR1A, ARHGAP19, USP9X,
ARFGEF1, MATR3, RP11-445J14.1, RAPGEF2, BRCA2, DICER1, KIAA1143, FUBP1, CBX5, PRR14L, PHF3, SYNCRIP, SART3, TOPBP1, EIF3A, CPAP, POMK, HNRNPA1P49, EPRS1, UBR3, KDM5A, EXOC5, MTREX, CLASP2, DMXL1,
LRPPRC, RNF169, SHLD2P2, GAPVD1, NEU3, PPIP5K2, SOCS4, ATR, SP3, RELCH, PIK3CA, IARS1, GTF3C4, SETX, NUP133, ZGRF1, ARFGEF2, LARS1, DCAF1, BRIP1, PHF6, UBR5, TAS2R50, TRPM7, BAZ1B,
RBM12B, DIS3, MCM10, MTX3, RP11-477E3.2, CCDC136, SLF2, VPS13D, CSDE1, USP22, HNRNPA1, LRBA, RP11-568G11.4, DDX6, MFHAS1, VIRMA, SERBP1, NIPBL, PRPF40A, XPOT, PTAR1, DIP2B, EPS15, ATM, TAS2R64P,
XPO1, ZW10, NUP98, PCNX4, TOP3A, TNKS, ZNF776, RP11-474L11.5, KIDINS220, U2SURP, EXOC8, SBNO1, EPG5, CEP350, PPAT, GPATCH11, ZNF507, EIF4B, HMGB3P14, RP4-814D15.1, SMARCA5, ATP11B, RP11-366M4.11, ZNF772, VPS13C,
ZNF551, SUV39H2, CDC25A, USP37, NEMP1, KIT, EPC2, ZNF730, RFX7, ZNF106, ZNF646, HIPK1, STRN, AHCTF1, TASOR, TFDP2, LATS1, POLQ, DHX15, RPL7AP10, ZSCAN12, PHIP, TRIM33, RP11-381E24.1, ATP7A,
PLK4, CPSF6, SP1, GEMIN5, TET3, LTN1, PCM1, RBSN, USP34, ZNF280C, RP11-536L3.4, DYRK1A, HASPIN, FXR1, PTPN11, UBXN7, OSBPL8, SENP6, CHD4, NBAS, TAS2R19, TASOR2, RBBP8P1, BTBD7, BUB1B,
CDC42BPA, ZFC3H1, LIN28B, SRSF1, RNGTT, SMC2, FIGNL1, DHX8, ZNF207, H1-4, ZNF724, LIN54, RP11-438J1.1, CCNJ, TAF4B, ZNF518B, CEP192, ZKSCAN5, CHD7, MFN1, EYA3, DDX18, MYCBP2, IREB2, PLCG2,
CLCN3, ZNF678, ZNF460, JARID2, FANCM, RTTN, GOPC, KIF14, ICE1, KLHL11, GTF2A1, MCM8, TATDN2P2, IDE, ZFYVE26, POFUT3, PRMT1P1, LSM12P1, BLM, BLTP1, SP4, CSNK2A2, ATAD2B, TCF12, CAPRIN1
